Organism: Homo sapiens
Source: Enrichr library DisGeNET
Set type: genes associated with a disease
Resource: https://www.disgenet.org

Genes (65):
- ABCC9 (ATP binding cassette subfamily C member 9)
- ACE (angiotensin I converting enzyme)
- ACKR3 (atypical chemokine receptor 3)
- ADRA1A (adrenoceptor alpha 1A)
- ADRA2B (adrenoceptor alpha 2B)
- AGTR1 (angiotensin II receptor type 1)
- AOPEP (aminopeptidase O (putative))
- BRS3 (bombesin receptor subtype 3)
- CAV1 (caveolin 1)
- CAV2 (caveolin 2)
- CHAF1A (chromatin assembly factor 1 subunit A)
- CSRP3 (cysteine and glycine rich protein 3)
- CXCL12 (C-X-C motif chemokine ligand 12)
- CXCR6 (C-X-C motif chemokine receptor 6)
- CYP2C19 (cytochrome P450 family 2 subfamily C member 19)
- DES (desmin)
- EDN1 (endothelin 1)
- EDNRA (endothelin receptor type A)
- EDNRB (endothelin receptor type B)
- FKBP5 (FKBP prolyl isomerase 5)
- GJA5 (gap junction protein alpha 5)
- GPR42 (G protein-coupled receptor 42)
- HAND2 (heart and neural crest derivatives expressed 2)
- HCN4 (hyperpolarization activated cyclic nucleotide gated potassium channel 4)
- HTR4 (5-hydroxytryptamine receptor 4)
- KAT2B (lysine acetyltransferase 2B)
- KCNA5 (potassium voltage-gated channel subfamily A member 5)
- KCND3 (potassium voltage-gated channel subfamily D member 3)
- KCNE2 (potassium voltage-gated channel subfamily E regulatory subunit 2)
- KCNH2 (potassium voltage-gated channel subfamily H member 2)
- KCNJ2 (potassium inwardly rectifying channel subfamily J member 2)
- KCNJ5 (potassium inwardly rectifying channel subfamily J member 5)
- KCNN3 (potassium calcium-activated channel subfamily N member 3)
- LPAR2 (lysophosphatidic acid receptor 2)
- MIR106B (microRNA 106b)
- MIR146B (microRNA 146b)
- MIR150 (microRNA 150)
- MIR25 (microRNA 25)
- NEBL (nebulette)
- NKX2-5 (NK2 homeobox 5)
- NOS3 (nitric oxide synthase 3)
- NPPA (natriuretic peptide A)
- NPPB (natriuretic peptide B)
- PCLAF (PCNA clamp associated factor)
- PITX2 (paired like homeodomain 2)
- PPFIA4 (PPFI scaffold protein A4)
- PRKAG2 (protein kinase AMP-activated non-catalytic subunit gamma 2)
- PRRX1 (paired related homeobox 1)
- RYR2 (ryanodine receptor 2)
- SCN10A (sodium voltage-gated channel alpha subunit 10)
- SCN1B (sodium voltage-gated channel beta subunit 1)
- SCN5A (sodium voltage-gated channel alpha subunit 5)
- SELE (selectin E)
- SH3PXD2A (SH3 and PX domains 2A)
- SOX5 (SRY-box transcription factor 5)
- SSTR4 (somatostatin receptor 4)
- SYNE2 (spectrin repeat containing nuclear envelope protein 2)
- TBX3 (T-box transcription factor 3)
- TBX5 (T-box transcription factor 5)
- TNFRSF11B (TNF receptor superfamily member 11b)
- TNNI1 (troponin I1, slow skeletal type)
- VCAM1 (vascular cell adhesion molecule 1)
- VWF (von Willebrand factor)
- WNT8A (Wnt family member 8A)
- ZFHX3 (zinc finger homeobox 3)

Gene list: Paroxysmal atrial fibrillation
